# pigment dispersion syndrome

Organism: Danio rerio
Source: Alliance of Genome Resources disease annotations
Evidence codes: IEA electronic annotation

An eye disease characterized by slit-like depigmented areas of the iris with up to 50% of patients going on to develop glaucoma.

Associated genes (3):
- col18a1a (collagen type XVIII alpha 1 chain a): implicated via orthology, IEA based on Col18a1 (Mmu)
- col18a1b (collagen type XVIII alpha 1 chain b): implicated via orthology, IEA based on Col18a1 (Mmu)
- gpnmb (glycoprotein nmb): implicated via orthology, IEA based on Gpnmb (Mmu)

Identifier: DOID:0060680
Synonyms: glaucoma-related pigment dispersion syndrome; GPDS1; PDS; pigment-dispersion type glaucoma
Parent terms: is a open-angle glaucoma; is a syndrome
